# ZNF248 (zinc finger protein 248)

Organism: Homo sapiens
Source: TransmiR v3, ChIP-seq

Level 1: binding at a predicted promoter (6):
hsa-mir-10401, hsa-mir-12136, hsa-mir-3648-1, hsa-mir-6724-1, hsa-mir-6724-2, hsa-mir-8089

Level 2: binding at a promoter supported by high-throughput data (1):
hsa-mir-6866
